Organism: Homo sapiens
Source: DGIdb

Targets (4):
- CHRNA4 (cholinergic receptor nicotinic alpha 4 subunit): agonist; ChEMBL, TdgClinicalTrial
- CHRNA5 (cholinergic receptor nicotinic alpha 5 subunit): agonist; ChEMBL
- CHRNA6 (cholinergic receptor nicotinic alpha 6 subunit): agonist; ChEMBL
- CHRNB2 (cholinergic receptor nicotinic beta 2 subunit): agonist; ChEMBL, TdgClinicalTrial

Compound: POZANICLINE
